Organism: Homo sapiens
Source: Harmonizome dataset Pathway Commons Protein-Protein Interactions
Set type: interacting protein
Association: protein-protein associations from low-throughput or high-throughput protein-protein interaction data
Measurement: association by data aggregation

Genes (839):
PTP4A1, AGK, ACACB, NRAS, ARL5A, ABRA, RALB, LBX2, NRDC, SNRPD2, IMMT, HTT, H2AZ1, ATM, NEK6, PHLDA2, STEAP3, PADI2, VPS25, AGPAT1, USE1, ZNF740, NUDC, ZC3H7B, ANKFY1,
ARAP3, SNX27, CTR9, STX17, NCOR1, CAVIN3, NAGLU, RANBP1, ECSIT, SACS, UQCRFS1, ARL2, DENND6B, DACT1, AGGF1, SIPA1L3, RBFA, FIG4, SNF8, MOB4, SMAD2, SERPINH1, SNX9, TBC1D9B, XPO4,
SCAMP2, RALGAPA1, HAUS3, PTBP1, SMC4, CDC42BPG, TBL2, TAP1, RCOR1, PALD1, MYO6, OXSR1, RFX7, CDK5, LTF, MFHAS1, URGCP, LGALS1, VAC14, VPS16, TUFM, OPHN1, ADAMTS20, ARL8B, CDC42BPB,
MAP1S, PICK1, USO1, ARHGAP1, SNX6, SMARCA5, AHNAK, SNX1, NCOR2, POP4, JAK1, VPS33A, PPIP5K2, ACTC1, TSC1, ATP6V1D, KIF20B, RIC8A, SAMD9L, PSMC1, ZMYM2, RAB11FIP5, FZR1, SNX2, MRPS26,
XKRX, TLN1, PPP2CA, ETV3, PPP2R2A, NPTX2, ADNP, GLCCI1, RAB35, ARHGEF26, MIB1, PCBP2, ATP6V1B2, CHAF1B, ST6GALNAC6, STAM, TLK2, PDS5B, AP3S1, NUP98, IGF2BP2, SEC11C, JUN, DYNC1I1, PIK3R4,
CLSTN1, PTPN6, RAB20, RAB5B, ARID5B, ZMYM3, COG4, SNX19, VPS28, SYNJ2BP, SEL1L, RPS27L, FRMPD4, WLS, SH3BP1, MOB1B, SNX4, PKM, RRP1B, RHOT1, FASTKD1, NEDD1, CFAP91, PHF6, PALS2,
UBTF, RPL26L1, TBC1D15, PPP2R1B, TNFRSF18, SCAMP1, ANLN, RPS16, BIN1, SH3GLB1, CPLX1, BCL2L1, INSM1, MUC5AC, NAAA, CHP1, ZFPL1, GBF1, HIP1, MOSPD2, VPS52, VAMP3, KANK1, NPR1, NPC1L1,
FOXC2, RABL2A, PRKACA, EXOC1, ITGAL, ATP5F1C, PSAP, ABI1, XPOT, H1-1, CDK11A, CDC42SE2, PRKAR2A, USP9X, SCYL1, H3-3A, VTA1, SPATA31H1, KMT2A, KHDRBS1, FBXO38, RRAS, NCAPG, ATP6V1A, FERMT3,
COG5, ANXA9, GOPC, EXOC2, TRABD2A, CPEB1, TM9SF1, DGKQ, SMC6, TMPRSS11A, MAST4, MIDEAS, ARID4B, GAPVD1, ILK, GPRC5A, SNRPF, FOLR1, AP2A2, SNX15, ALPK3, SETX, SEC61A1, CDC42EP1, MAP2K4,
DPM1, UBC, MAGI1, WDFY1, FLNC, STX3, IST1, MCTP2, EGFR, ARL6IP1, AIFM2, PLIN3, PLOD2, SQOR, NFIL3, MPO, SH3RF1, MAP3K1, IFFO2, CLN5, SBNO2, TMEM131L, LRBA, MCM4, CISD2,
PPP2CB, CHEK1, EHD4, ERP44, TRPM1, IL1B, GALC, OSBPL11, AJAP1, ERGIC1, KLC4, ACAP2, WASH2P, SKP1, TBC1D17, GEMIN5, DEFA1, TMED1, TNPO1, FGD4, VPS37B, CUL3, MAPK14, MATN4, EPC1,
RALA, DNAJB12, SEPTIN2, OTUD4, OSBP, TUBB3, DYNC1H1, TAP2, MAP2K2, SCAMP3, PRKAB1, ATR, CPSF2, FAM117B, NIBAN2, PRKAA1, FAF2, STAT6, ITPK1, PDZD8, GOLGA7, PTK2, PIP, MYO18A, COG3,
BPTF, ABR, DDX47, MRPL14, GTF3C4, CALD1, CENPV, ACACA, FZD10, ZC3H18, CHMP6, USP48, GOLT1B, EXOC8, STK38, ZNF703, NAPA, TRAP1, ZFHX3, DIP2B, VASP, HAUS1, H2AC4, VPS11, PDCD10,
HIRA, AP1S1, CSMD2, RPS6KA3, GFPT1, CLEC11A, LEMD3, RAP1GDS1, DDX51, ZNF354B, VAPB, EXOC7, RAD50, SNAP23, EXOC3, MED12L, ZNF609, PRG4, DTNBP1, KALRN, EXOC5, PGAM5, ZNF106, MORC3, USP10,
GOLPH3, RAC1, RPP30, PSEN1, RAG1, CSNK1D, STAT5A, ELFN1, MRTFA, CUX1, ANXA6, HDAC2, SMTN, TBC1D1, ZWILCH, HCFC2, ARB2A, ELMO3, COPE, ARHGAP8, ARFGEF2, DYNLL1, DYNC1LI1, ACSF2, PDCD4,
PHF20, SPAG5, CDK5RAP2, RMND1, CDC26, KNSTRN, ARL15, ARFGEF1, KIAA0319, MAPKAPK2, RAB21, TRIM28, PTK2B, ATG3, GTPBP1, CALM1, PTPN1, HOXA10, MTPAP, SH2D3A, MAD2L1, SNAP29, SHANK2, TNR, UNC93B1,
QPCTL, GDI2, KLC1, TP53BP1, HAX1, CFL1, PGD, PDLIM4, VPS36, HOOK2, OSBPL3, TRAK1, EXOC4, PHLDA3, SELENBP1, KIF12, CALCOCO2, RAB2A, SDHA, PLEK2, ARAF, HSD17B4, CKAP5, TTC19, SNX14,
CDK1, MUC3A, COPB1, PMF1, SAFB, GNAQ, CAB39, FBXO30, LIN7C, CYBA, COPB2, RANGAP1, STX4, BRWD1, MVP, CBFB, TUBGCP2, STK39, RPS21, PPP1CA, SEC31A, RUNX1, SLC25A10, RPRD2, NAPG,
RAB9A, TNFAIP8, STRN4, RHOF, TXLNA, ZBTB18, UBA52, TUBA4A, ERBB3, GPHN, NAIP, MAPK1, AP3M1, REPS1, ARHGAP18, SMC1A, EPB41L2, KIF5B, LGALS7B, SIGMAR1, CACNA1G, POLG, GSK3B, BAIAP2, SEPTIN9,
SYNE1, TAOK3, EXPH5, HIP1R, TEX2, LAMP1, BICRA, NCSTN, H2BC14, CNOT4, PFDN2, PPP2R1A, PLEKHH1, CROCC, RIMS2, PACSIN2, NAV3, SH3GLB2, PRR11, FOSL2, AP2M1, SEPTIN8, EXOC6, GOLPH3L, TRAPPC3,
SCAMP4, STK25, FGD3, ERLIN2, PIGR, VPS35, BCAP31, CLCN7, RAB25, SACK1D, STRN, EPHB2, DCAF7, KARS1, SMC3, MAPK3, ERGIC2, TGFBRAP1, TPH1, CTBP1, TBC1D4, CDC23, PLA2G4A, SDF4, LRP1B,
DYNC2I1, SEPTIN10, RBM39, RHOG, BLOC1S2, PRKAG1, BLOC1S1, DOP1B, DIAPH1, LIMS1, SUCLG2, BNIP1, PDS5A, C4A, ATP6V1H, ZW10, TRPS1, ATP5PO, GNA11, GADD45GIP1, HADHB, EXOSC1, RAB1B, GOLIM4, MAPK8,
FERMT1, STAT5B, CALR, RHOA, CCM2L, BRD10, EHD1, LSG1, GRTP1, SNX5, ADRM1, RSU1, STARD7, SNX17, FNBP1L, RBX1, ETV6, SEC61B, ARHGEF2, SPC25, PML, SACM1L, BAHCC1, MASTL, RUFY1,
CSF1, CTTNBP2NL, TLK1, TNS2, ZMYM4, EPB41, VPS45, DENND3, CYP2U1, YAF2, DUSP15, PPP2R3B, ATP6V1C2, TPP1, SYK, ARHGEF10L, SEPTIN11, TRRAP, TAGLN2, DYNC1LI2, LUZP1, PSMA3, PPM1B, NEK9, RBM10,
DYNLT1, VPS29, TUBB6, CTSA, STX7, ZBTB40, ATP6V1E1, RAB1A, ZZEF1, HNRNPC, TENM2, RPS6KA1, IL16, RHEB, VRK1, SNTB2, PITX2, CIB1, RIN1, RAP2B, MPHOSPH6, BLOC1S4, ROCK1, CKAP4, CLASP2,
CREB3L2, RRM1, ARFGAP1, DOCK5, SNX13, RPS6KA4, SEPTIN7, FN1, SNAPIN, GM2A, NEU1, CDV3, STRIP1, GPR158, TBC1D10B, ARCN1, KLC2, STOML2, VPS39, CLTA, RB1, CEP55, RPS6KA5, ATP6V0C, SGO2,
RBFOX2, SLC30A9, MRGBP, WASHC4, ARF6, MAP7D1, PLEKHA1, PRKDC, CNTN5, AP3D1, MAP3K7, STX5, RINT1, STXBP3, PTPN9, SHE, NF1, HMMR, KIF11, ABCA9, MYC, PPT1, SCARB2, WDFY3, AP3B1,
DNAH8, PLEKHF2, CSNK2A2, EML3, TAF2, FRMD6, PPP1R12A, CEP170, PCYOX1, EPB41L5, HK1, BUB1, HSPH1, TDG, TELO2, NF2, SMYD4, VPS18, HLA-B, VPS26A, FLNA, YKT6, MTOR, FANCM, OSBPL8,
PLOD3, HGS, DYNC1I2, ERBIN, YIF1A, ARG1, VAPA, LOX, ARHGEF1, TAOK1, AHNAK2, DHX58, GOSR1, TJP2, RAB13, EHHADH, VPS33B, IRF9, MON2, LANCL1, STX18, DDX24, SNX8, PITPNA, TNK1,
STAT3, MVB12A, MAPK13, GABRR1, MAGEB10, RAB18, RRAS2, NSF, WIPF1, SCFD2, SEC61G, AP2A1, AKAP12, PREX2, MAP2K3, TTI1, LAMTOR2, UBA1, MAP3K5, AP4B1, MYO1D, NOMO2, RAB3GAP2, PRKAR1B, ANAPC7,
STXBP2, MCF2L2, AP2B1, DNM1L, KCNG3, CDIPT, RAP1A, KLF10, ZNF541, PPA2, MAP1A, RAB5A, STRN3, KNTC1, ZNF586, LYN, CIZ1, DUSP3, HOXB5, TRAPPC4, BCL2L11, EP400, RAB8A, SGK3, AMBRA1,
RPS2, PITPNM1, HSPB1, RAB7A, SH3GL2, SEC22B, DCTN2, HOOK1, GBA1, TRAPPC5, COPZ1, DIRAS2, XYLT1, GOSR2, MTRF1, TXN, NKIRAS2, RUNX2, XPO7, APPL2, SMAD4, FLII, USP36, CDC42, MYOF,
PCTP, RHOT2, DYNLL2, ARHGAP17, LAMP2, OBSCN, SNX12, MAX, NSUN2, SNX3, SFT2D2, POLR3A, CNOT11, RAB43, PIK3R1, KDM1A, ABCB1, PSMD2, SUCLG1, SNX7, LAMTOR3, RCOR3, PDHA2, STX12, DYNC2I2,
TSG101, WASHC5, ABCA1, PRRC2A, DOCK1, KANK2, ARFRP1, LCN12, SHD, MCM2, CLPB, STAT1, VPS51, CASK

Set: DYNLRB1
dynein, light chain, roadblock-type 1. This gene is a member of the roadblock dynein light chain family. The encoded cytoplasmic protein is capable of binding intermediate chain proteins, interacts with transforming growth factor-beta, and has been implicated in the regulation of actin modulating proteins. Upregulation of this gene has been associated with hepatocellular carcinomas, suggesting that this gene may be involved in tumor progression. Alternative splicing results in multiple transcript variants. Pseudogenes of this gene have been defined on chromosomes 12 and 18. [provided by RefSeq, Aug 2013] (NCBI Entrez Gene Database, 83658)
Link: http://www.ncbi.nlm.nih.gov/gene/83658
